MP_ABNORMAL_CRANIAL_NERVE_MORPHOLOGY
Mus musculus, MSigDB 2026.2.Mm, Mammalian Phenotype Ontology

any structural anomaly of any of the twelve nerves that emerge from the cranium as opposed to the spinal nerves

Exact source: MP:0001056

Members (328):
4933434E20Rik, Actn4, Adamts3, Adgrg6, Ahsa1, Aif1, Aifm1, Aldh1a2, Angptl4, Ank2, Ap1g1, Arb2a, Arhgap35, Arl2bp, Arvcf, Atg16l1, Atg9b, Atoh7, Atp11a, Atp2b2, Atp8a2, Auts2, B9d2, Bach2, Barhl2,
Bbs4, Bcl2, Bdnf, Bmp4, Bmpr1b, Bnip3, Brd2, Cacna1d, Cacna1f, Cant1, Capza2, Cbx6, Ccdc14, Ccdc25, Ccdc34, Cdk5, Cers2, Cfap53, Chd7, Chtop, Cidec, Cir1, Cisd2, Clcn7, Cln8,
Clrn1, Cluh, Cmip, Cnga2, Cnot6l, Cntn4, Cog6, Col18a1, Col1a2, Col4a1, Col4a2, Colgalt2, Crbn, Crim1, Cyp11a1, Cyp26a1, D930028M14Rik, Dbn1, Dbnl, Dcc, Dhx35, Dlx1, Dlx2, Dlx5, Dnase1l2,
Dnm1l, Dpp3, Dsc3, Dst, Ebf2, Ednra, Efnb1, Egln3, Egr1, Egr2, Ehbp1l1, Eif3f, Elp1, En1, Ephb1, Erbb2, Erbb3, Erbb4, Etfb, Eya1, Fa2h, Fam161a, Fbln1, Fbn2, Fezf2,
Fgf13, Fhip2a, Fkrp, Flvcr2, Foxd2, Foxf2, Fut8, Fyn, Gabrb3, Gap43, Gata3, Gbx2, Gdf11, Gdf15, Gdf6, Gfra1, Ginm1, Gli3, Gm5544, Gnpat, Gpr143, Gpx7, Grb2, Grin1, Gt(ROSA)26Sor,
Gtf2ird1, Gucy1a1, Gulo, H13, Hcls1, Hmcn1, Hmgxb3, Hoxa1, Hoxa2, Hoxa3, Hoxb1, Hoxb2, Hoxb3, Hrk, Igf1, Inhbb, Ints15, Ipo8, Ism1, Kcnj10, Kif14, Kif21a, Kifbp, Klf7, Kmt2a,
Krit1, Lama2, Lgals1, Lmna, Lmo4, Lmx1a, Lmx1b, Lpp, Mab21l1, Mal, Mapk8ip3, Mapkapk2, Mcoln1, Megf8, Meis2, Mettl23, Mettl5, Mitf, Mmp14, Mnx1, Morc2a, mt-Nd6, Mterf4, Mybphl, Myh10,
Nav2, Nbas, Ndufs4, Neo1, Neurog1, Neurog2, Nkx2-9, Nkx6-2, Nmnat2, Nos1ap, Npc1, Npr2, Nr1h2, Nr2e1, Nr6a1, Nrg1, Nrp1, Nrp2, Nsun2, Ntrk2, Ntrk3, Nub1, Nxn, Olfm2, Opa1,
Opa3, Otof, Otulin, Otx2, Pard3, Pax2, Pax6, Pcif1, Pde6b, Pepd, Phldb2, Phox2a, Phox2b, Pitx2, Plekhm1, Plp1, Plxna3, Plxna4, Polb, Pomgnt1, Pou4f1, Pou4f2, Ppfia2, Prdm5, Prepl,
Prkab1, Prmt7, Prrc2b, Prss56, Psph, Pxdn, Rab18, Rab3gap2, Rabgap1, Rax, Rbm20, Rcc2, Reg2, Rela, Rnps1, Rpgrip1l, Rph3a, Rpl24, Rundc1, Rxfp2, Rxra, Rybp, Sall3, Scn1b, Scrib,
Scyl1, Sec14l4, Sema3a, Sema3f, Sesn1, Setd5, Sh2d3c, Sh3pxd2a, Sh3pxd2b, Sh3rf1, Six1, Six6, Slc17a5, Slc1a1, Slc1a3, Slc20a2, Slc25a46, Slc29a4, Slc4a3, Slc5a3, Slc7a11, Slx4, Smad1, Smg9, Smoc1,
Sod1, Sod2, Sox2, Spin1, Sptbn4, Sptbn5, Sptlc3, Sptssb, Sra1, Ssr2, Stoml1, Stx5a, Syt8, Taco1, Tasp1, Tbce, Tbcel, Tbx1, Tbx10, Tcof1, Tdrd7, Tecr, Tfam, Tfap2a, Tfap2b,
Tfb1m, Timp4, Tkfc, Tmeff2, Tmem107, Traf6, Trp53, Trp53bp2, Tubb3, Tube1, Tulp4, Unc5c, Unk, Vax1, Vax2, Vcl, Vegfa, Vsx2, Xpnpep1, Zbtb16, Zeb1, Zfp329, Zfp423, Zfp503, Zfp69,
Zfp930, Zic3, Zmynd11
